Transcription factor: PAX8 (paired box 8)
Species: Homo sapiens
Database: ChEA3 tissue library, lung
Content: genes co-expressed with the factor in samples of this tissue

Co-expressed genes (300):
TMEM52B, NOL12, RP11-407P15.1, SPNS1, TPBGL, FUT4, SLC71A3P, SLC68A1, AC092835.2, RPS21P4, MIPEPP3, PTCHD3P1, SIGLEC22P, SYNJ2BP-COX16, GLUD1P3, AC144568.4, RP11-108M9.5, VMA12, RPL23AP53, ZNF267, ENPP7P4, OR2A20P, WASHC2FP, ENO4, RP11-81A22.5,
BMS1P4, RP11-77K12.5, CTD-2547E10.6, GJA9, RP4-614O4.11, ZNRF2P2, FAM86HP, FAM86FP, RP11-15B24.3, RP11-100G15.12, STRIP1, PYY2, GPAA1P1, RP11-403I13.4, FAM25A, DPPA2P4, GPR146, CTC-250P20.2, RP11-505K9.4, COX7BP2, RHOXF1P1, MBL3P, RP13-228J13.10, PLA2G15, ULK4P2,
AC005779.2, RP1-172H20.4, PRIM2, FAM25BP, HMGN2P36, PGBD4P3, OR5E1P, BP-2171C21.2, OR2A42, RP11-123K3.4, SMURF2P1, GPR79P, RIOX1, RP11-741G21.1, HCG27, OR10AB1P, OR6U2P, CYP4A26P, RP11-84A14.6, RP11-303G3.6, DEFB109B, CLDN34, RP11-131M6.1, MRPL35P3, RP11-481L19.3,
RP11-481L19.2, XX-FW81066F1.2, LAP3, RP11-343C2.7, LGALS9DP, MYH7, SIGLEC10, SMR3B, CTC-312O10.2, GRIFIN, RP11-402G3.5, ERLEC1P1, AC131097.4, RP13-644M16.4, HCG22, AC007272.3, RP11-23J9.6, FTCDNL1, YTHDF3, RP11-672F9.1, OR5BK1P, FXYD6-FXYD2, DPPA2P3, VENTXP6, SLC25A18,
ADAP2, RP13-210D15.4, OR8T1P, NUP210P3, RP11-231C14.6, SPINK7, GS1-124K5.8, IFITM4P, BCRP1, PTP4A1P6, RP11-369J21.13, AC007283.4, RP11-644F5.15, OR2A1, RP11-508N22.9, BMS1P21, OR7E101P, OR52H2P, ENPP7P5, RP11-727A23.8, RP3-511B24.5, RBBP4P2, RP11-403I13.9, NIPA2P1, RP11-613H2.1,
FAM74A3, KRT18P60, CTD-2285G11.1, RP11-645C24.4, RNASE2, VPS11, DEFB109A, AC023908.1, REG3G, MED28P8, ALKBH6, RP11-477J21.2, ABHD11, RPL23AP34, AGAP13P, RP11-145E5.5, LGALS17A, CCDC196, RP11-586K12.13, INHCAP, OR5BT1P, AC055876.1, TEN1, RP13-210D15.9, ZNF57,
EMG1, ZBTB45P1, OOSP1, FAM91A3P, RP5-937E21.8, SRP54-AS1, SMCO4, TRIM26BP, PFN1P4, AQP2, RP11-690I21.3, BMS1P3, PPP1R2P4, AC073464.7, TSSK2, ETDB, AL450992.6, SPATA20P1, ACSM5P1, AC093063.2, LINC02881, OR5BA1P, AC004381.8, RP11-848G14.2, OR52V1P,
RP11-111F5.5, FAM238A, RP11-346M5.1, MISFA, TAT, ENPP7P7, ZNF593, APIP, RP11-475I24.9, MBLAC1, RP11-166N6.3, DEFB109D, CCL27, SULT1A3, RPL13P6, TUBA3E, OR6E1P, KRT8P47, RP11-346J10.2, RP11-23J9.7, SEC22B, MUC22, RP11-322E11.6, AC114737.3, CTD-2649C14.1,
ULK4P1, LY6L, TSTD3P, RP11-382B18.5, FAM151A, AC073135.8, CICP6, RNF186, RP11-274B21.13, C14orf180, RP11-403P17.5, ADAM21, RP11-322N21.2, HMGN2P38, RP11-192N10.2, PDZK1P1, RP11-368M16.7, RP11-697N18.3, CHMP4A, PLGLA, AC010642.2, ESRRAP2, RP11-986G18.3, RSU1P3, RP11-113C12.4,
GOLGA8M, HMGB1P35, RP11-1281K21.2, FLVCR2, RP11-157L3.6, CTD-2313N18.7, RP11-184J23.2, HLA-DPA3, RP3-461F17.3, OR56B4, ACKR5, ACSM4, ZDHHC4P1, RP11-474N8.9, ZNF705A, AP002884.2, MATN1, BMS1P7, AL365273.1, RP11-605P22.1, AC018804.6, GKN3P, RP11-752G15.4, RP4-665N4.4, STAC,
RP11-182J1.14, CTD-2562G15.2, RP11-763B22.3, UCHL3, RP11-576N17.3, HMGN2P28, RP11-236F9.2, ANKRD62P1, RP11-106M3.2, TRGV1, RP11-702H23.2, AC243587.1, HMGN2P5, RP11-686G8.1, CYP2G1P, UBE2E2, RP11-307N16.6, RP5-1173I20.1, AC009120.3, PAPPA2, RP11-506K19.1, HMGN2P27, CSPG4P5, ACMSD, MRPS6P2,
PCBP2P1, PDXDC2P, HNRNPA1P62, RP11-301M17.1, UGT2B10, TSSK1B, PFN1P3, CR848007.2, LBX2, RP11-15H20.8, XXBAC-BPG181B23.6, AC090774.2, IGHE, RP11-402G3.3, CLCP1, UBXN8, HSD3B7, CH17-385C13.2, PDE4DIPP4, MT1DP, ATP6AP1L, AC005041.11, ULK4P3, TMED11P, CYP4F25P
